Compound: PD231100
Species: Homo sapiens
Database: Probes & Drugs

Targets (4):
- MAPK1 (mitogen-activated protein kinase 1): biochemical pActivity 6.3
- FFP: biochemical pActivity 4.45
- MAPT (microtubule associated protein tau): biochemical pActivity 4.45
- TGR: biochemical pActivity 5.55
